# abolished protein phosphorylation during cellular response to leucine starvation

Organism: Schizosaccharomyces pombe
Source: PomBase single-locus phenotype annotations

A cellular process phenotype observed in the vegetative growth phase of the life cycle in which the phosphorylation of one or more specific proteins, or of specific protein sites, does not occur during a cellular response to leucine starvation.

Genes whose perturbation gives this phenotype (4):
- tif211 (translation initiation factor eIF2 subunit alpha): tif211-S52A (amino_acid_mutation, Not assayed or wild type, gel electrophoresis) PMID:33534698
- gcn1 (translation initiation regulator Gcn1): gcn1delta (deletion, Other) PMID:28771613
- gcn2 (eIF2 alpha kinase Gcn2): gcn2-F1066A,R1067L (amino_acid_mutation, Not assayed or wild type, Other) PMID:28771613; gcn2delta (deletion, Western blot assay) PMID:28771613; gcn2delta (deletion, gel electrophoresis) PMID:33534698
- fil1 (zf-GATA type transcription factor): fil1delta (deletion, gel electrophoresis) PMID:33534698

Identifier: FYPO:0006398
Synonyms: abolished protein phosphorylation during cellular response to leucine starvation during vegetative growth; protein phosphorylation abolished during cellular response to leucine starvation
Parent terms: is a abolished protein phosphorylation during vegetative growth
